abnormal pituitary intermediate lobe morphology
Mus musculus, Mouse Genome Informatics, Mammalian Phenotype annotations of single-gene genotypes

any structural anomaly of the thin boundary between the adenohypophysis and neurohypophysis of the pituitary that produces melanocyte stimulating hormone (MSH); this area is small or absent in mammalian adults

Identifier: MP:0008130
Synonyms: intermediate part of adenohypophysis; Pars intermedia
Parent terms: is a abnormal pituitary gland morphology
Child terms with annotated genes: abnormal melanotroph morphology (1); absent pituitary intermediate lobe (1); small pituitary intermediate lobe (3); enlarged pituitary intermediate lobe (3)

Genes whose perturbation gives this phenotype (3):
- Tcf7l2 (transcription factor 7 like 2, T cell specific, HMG box): Tcf7l2<tm1Cle>/Tcf7l2<tm1Cle> PMID:12907761
- Cdkn1b (cyclin dependent kinase inhibitor 1B): Cdkn1b<tm1Ako>/Cdkn1b<tm1Ako> PMID:9744866; Cdkn1b<tm1Kin>/Cdkn1b<tm1Kin> PMID:8646779
- Cdkn2c (cyclin dependent kinase inhibitor 2C): Cdkn2c<tm1Yxi>/Cdkn2c<tm1Yxi> PMID:9744866

Further genes annotated to more specific terms (5):
- Lhx3 (LIM homeobox protein 3)
- Slc6a3 (solute carrier family 6 (neurotransmitter transporter, dopamine), member 3)
- Tpx2 (TPX2, microtubule-associated)
- Drd2 (dopamine receptor D2)
- Irs2 (insulin receptor substrate 2)
